# RBAK (RB associated KRAB zinc finger)

Organism: Homo sapiens
Source: RegNetwork

Targets (2):
- AR (androgen receptor)
- RB1 (RB transcriptional corepressor 1)
